PFOCR Pathways 2023
Organism: Homo sapiens
Source: Enrichr
Each entry lists genes read from a pathway figure of a published paper.

PMC7428229 F7: SMS-PS, ADI1, MRI1, SMS, APIP
PMC6959099 F1: OAT, ARG2, ASL, GAPDH-PS15, GAPDH
PMC7938660 F1: CYP3A41A, CYP2A5, CYP2A4, CYP3A41B, CYP3A11, CYP3A44, CYP2B10, CYP3A16
PMC7181472 F6: REST, IMPDH2, PPAT, ASNS
PMC7843416 F1: IFIH1, RNASET2A, TREX1, SAMHD1, RNASET2B
PMC7017935 F12: HSD3B6, HSD3B3, HSD17B1, HSD3B2, STAR, CYP19A1
PMC7503245 F8: BGLAP2, BGLAP, BGLAP3, SOST, ATF4
PMC3249418 F3: CD86, CXCL13, CD4, CXCR5, CD69, PDC
PMC7986493 F10: CBS, PSAT1, PHGDH, AGXT, PSPH
PMC4809875 F1: GSK3B, DAB1, FYN, VLDLR, MTOR
PMC7730528 F4: GAPDH-PS15, MTOR, PEPD, EGFR, GAPDH
PMC7830727 F1: FTL1-PS2, FTL, GPX4, NCOA4, FTH1
PMC6936734 F1: SMS-PS, SPHK2, SPHK1, SPNS2, SMS
PMC7224341 F1: PNP, AK1, PNP2, ADO, ADA
PMC7427322 F1: IL22, IL6, IL22B, CX3CR1, C2
PMC7551725 F2: IL22, STAT3, IL22B, AHR, IDO1
PMC6773222 F6: JUN, MYC, BCL2A1D, BCL2A1B, BCL2A1A
PMC4393792 F2: GZMB, IFNG, BAX, AHR, SIRT1, HIF1A, MCL1
PMC7547661 F3: PC, PCX, TAFAZZIN, ANKRD1, MET, CCN2
